Relations of Homo sapiens PATZ1 in curated interaction databases, through Pathway Commons

PATZ1 interacts with ABHD11 (IntAct) [PMID 32296183]; ABT1 (BioGRID) [PMID 33961781]; ACOT1 (BioGRID) [PMID 33961781]; ACTMAP (IntAct/BioGRID) [PMID 32296183]; AIPL1 (IntAct/BioGRID) [PMID 27173435]; AKAP8L (IntAct/BioGRID) [PMID 32296183]; ANKRD10 (IntAct) [PMID 32296183]; ANOS1 (BioGRID) [PMID 33961781]; APOBEC3C (BioGRID) [PMID 33961781]; APOBEC3D (IntAct/BioGRID) [PMID 28514442, 33961781]; AR (BioGRID) [PMID 11719514]; ATXN3 (IntAct) [PMID 32814053]; BACH1 (BioGRID/HPRD) [PMID 10669750]; BACH2 (BioGRID/HPRD) [PMID 10669750, 33961781]; BOLL (IntAct/BioGRID) [PMID 32296183]; BPIFA1 (IntAct/BioGRID) [PMID 32296183]; BRPF3 (BioGRID) [PMID 31753913]; CBX6 (BioGRID) [PMID 33961781]; CCDC120 (IntAct) [PMID 32296183]; CCL3 (BioGRID) [PMID 33961781]; CEP43 (IntAct/BioGRID) [PMID 27173435]; CEP76 (IntAct/BioGRID) [PMID 32296183]; CFAP68 (IntAct/BioGRID) [PMID 32296183]; CHD3 (BioGRID) [PMID 28977666]; CHD4 (BioGRID) [PMID 28977666].
PATZ1 interacts with CLEC11A (IntAct/BioGRID) [PMID 26186194, 28514442, 33961781]; CLK1 (BioGRID) [PMID 26167880]; CPSF7 (IntAct/BioGRID) [PMID 32296183]; CUL3 (BioGRID) [PMID 35563538]; CYLD (BioGRID) [PMID 31067453]; CYSRT1 (IntAct/BioGRID) [PMID 32296183]; DAZAP2 (IntAct/BioGRID) [PMID 32296183]; DDRGK1 (BioGRID) [PMID 32807901]; DMWD (IntAct) [PMID 32814053]; DVL3 (IntAct/BioGRID) [PMID 32296183]; ESR1 (BioGRID) [PMID 26389696]; ESR2 (BioGRID) [PMID 29509190]; EYA2 (IntAct/BioGRID) [PMID 32296183]; FAM168A (IntAct/BioGRID) [PMID 32296183]; FAM168B (IntAct/BioGRID) [PMID 32296183]; FBLN5 (BioGRID) [PMID 33961781]; FBXL17 (IntAct) [PMID 30190310]; FGF13 (BioGRID) [PMID 33961781]; FGF3 (IntAct/BioGRID) [PMID 28514442, 33961781]; FGFBP1 (BioGRID) [PMID 33961781]; FOXJ2 (IntAct/BioGRID) [PMID 25609649]; GATA4 (BioGRID) [PMID 35182466]; GOLGA6L9 (IntAct/BioGRID) [PMID 32296183]; GPANK1 (IntAct/BioGRID) [PMID 32296183]; H1-2 (BioGRID) [PMID 33961781].
PATZ1 interacts with H1-4 (BioGRID) [PMID 33961781]; H4C1 (BioGRID) [PMID 30804502]; H4C11 (BioGRID) [PMID 30804502]; H4C12 (BioGRID) [PMID 30804502]; H4C13 (BioGRID) [PMID 30804502]; H4C14 (BioGRID) [PMID 30804502]; H4C15 (BioGRID) [PMID 30804502]; H4C16 (BioGRID) [PMID 30804502]; H4C2 (BioGRID) [PMID 30804502]; H4C3 (BioGRID) [PMID 30804502]; H4C4 (BioGRID) [PMID 30804502]; H4C5 (BioGRID) [PMID 30804502]; H4C6 (BioGRID) [PMID 30804502]; H4C8 (BioGRID) [PMID 30804502]; H4C9 (BioGRID) [PMID 30804502]; HNRNPF (IntAct/BioGRID) [PMID 32296183]; HNRNPH1 (IntAct/BioGRID) [PMID 32296183]; HSPB2 (IntAct/BioGRID) [PMID 32296183]; HSPB2-C11orf52 (BioGRID) [PMID 32296183]; HTRA2 (IntAct) [PMID 32814053]; HTT (IntAct) [PMID 32814053]; HYI (BioGRID) [PMID 32296183]; ILF3 (BioGRID) [PMID 33961781]; IQUB (IntAct/BioGRID) [PMID 32296183]; JPH3 (IntAct) [PMID 32814053].
PATZ1 interacts with KIF14 (BioGRID) [PMID 31586073]; KIF1B (IntAct) [PMID 32814053]; KLF1 (IntAct/BioGRID) [PMID 32296183]; KLHDC7B (IntAct/BioGRID) [PMID 32296183]; KRT33B (IntAct/BioGRID) [PMID 32296183]; KRTAP12-2 (IntAct/BioGRID) [PMID 32296183]; KRTAP13-2 (IntAct/BioGRID) [PMID 32296183]; KRTAP15-1 (IntAct/BioGRID) [PMID 32296183]; KRTAP19-1 (IntAct/BioGRID) [PMID 32296183]; KRTAP19-5 (IntAct/BioGRID) [PMID 32296183]; KRTAP19-6 (IntAct/BioGRID) [PMID 32296183]; KRTAP19-7 (IntAct/BioGRID) [PMID 32296183]; KRTAP3-1 (IntAct/BioGRID) [PMID 32296183]; KRTAP3-3 (IntAct/BioGRID) [PMID 32296183]; KRTAP6-1 (IntAct/BioGRID) [PMID 32296183]; KRTAP6-2 (IntAct/BioGRID) [PMID 32296183]; KRTAP6-3 (BioGRID) [PMID 32296183]; LARP7 (BioGRID) [PMID 33961781]; LIN28B (BioGRID) [PMID 33961781]; LMNA (IntAct) [PMID 32814053]; LMO2 (IntAct/BioGRID) [PMID 32296183]; LONRF1 (IntAct/BioGRID) [PMID 32296183]; LURAP1L (IntAct/BioGRID) [PMID 32296183]; LZTS2 (IntAct/BioGRID) [PMID 32296183]; MACROH2A2 (IntAct/BioGRID) [PMID 28514442, 33961781].
PATZ1 interacts with MAGEB2 (BioGRID) [PMID 33961781]; MDFI (IntAct/BioGRID) [PMID 32296183]; MIOS (IntAct/BioGRID) [PMID 27173435]; MITF (BioGRID/HPRD) [PMID 11751862]; MSX2 (IntAct/BioGRID) [PMID 32296183]; MYBBP1A (BioGRID) [PMID 33961781]; NDUFA3 (BioGRID) [PMID 35271311]; NEURL4 (IntAct) [PMID 29426014]; NFKBID (IntAct/BioGRID) [PMID 32296183]; NHLRC4 (IntAct/BioGRID) [PMID 32296183]; NOTCH2 (BioGRID) [PMID 33961781]; NR2C2 (IntAct/BioGRID) [PMID 26496610]; NR4A1 (BioGRID) [PMID 33087562]; OASL (BioGRID) [PMID 33961781]; OIP5 (IntAct/BioGRID) [PMID 32296183]; OMD (IntAct/BioGRID) [PMID 28514442, 33961781]; P4HA3 (IntAct/BioGRID) [PMID 28514442, 33961781]; PCGF1 (BioGRID) [PMID 26687479]; PDE5A (IntAct/BioGRID) [PMID 27173435]; PFDN5 (IntAct/BioGRID) [PMID 32296183]; PHF1 (IntAct/BioGRID) [PMID 32296183]; POU5F1 (BioGRID) [PMID 26687479]; PPP1R16B (IntAct/BioGRID) [PMID 32296183]; PPP1R37 (IntAct/BioGRID) [PMID 32296183]; PRDM14 (IntAct/BioGRID) [PMID 32296183].
PATZ1 interacts with PRDM6 (IntAct/BioGRID) [PMID 32296183]; PRG2 (BioGRID) [PMID 26186194]; PRKAR1A (BioGRID) [PMID 20026299]; PRKN (IntAct) [PMID 32814053]; PRPH (IntAct) [PMID 32814053]; PRPS1 (IntAct) [PMID 32814053]; PRR20A (BioGRID) [PMID 32296183]; PRR20B (BioGRID) [PMID 32296183]; PRR20C (BioGRID) [PMID 32296183]; PRR20D (IntAct/BioGRID) [PMID 32296183]; PRR20E (BioGRID) [PMID 32296183]; PRR22 (BioGRID) [PMID 32296183]; RAB18 (BioGRID) [PMID 35271311]; RBM10 (IntAct/BioGRID) [PMID 32296183]; RBPJ (IntAct/BioGRID) [PMID 25609649]; RBPMS (IntAct/BioGRID) [PMID 27107012, 32296183]; RBPMS2 (IntAct/BioGRID) [PMID 32296183]; RFX6 (IntAct/BioGRID) [PMID 32296183]; RIPPLY1 (IntAct/BioGRID) [PMID 32296183]; RNF113A (BioGRID) [PMID 35819319]; RNF4 (BIND/BioGRID/HPRD) [PMID 10713105, 11719514]; RPL13 (BioGRID) [PMID 33961781]; RPL13A (BioGRID) [PMID 33961781]; RPL17 (BioGRID) [PMID 33961781]; RPL18 (BioGRID) [PMID 33961781].
PATZ1 interacts with RPL18A (IntAct/BioGRID) [PMID 28514442, 33961781]; RPL26L1 (BioGRID) [PMID 33961781]; RPL36 (BioGRID) [PMID 33961781]; RPL4 (BioGRID) [PMID 33961781]; RPLP0 (BioGRID) [PMID 33961781]; RPS16 (BioGRID) [PMID 33961781]; RPS3 (BioGRID) [PMID 33961781]; SCRIB (BioGRID) [PMID 33961781]; SFN (IntAct) [PMID 36931259]; SIRT6 (IntAct/BioGRID) [PMID 28514442]; SLAIN1 (IntAct/BioGRID) [PMID 32296183]; SMUG1 (IntAct) [PMID 32296183]; SMYD1 (IntAct/BioGRID) [PMID 32296183]; SOX2 (IntAct/BioGRID) [PMID 23667531]; SPAG8 (IntAct/BioGRID) [PMID 32296183]; SRSF4 (BioGRID) [PMID 33961781]; SRSF6 (BioGRID) [PMID 33961781]; TARDBP (IntAct) [PMID 32814053]; TLE5 (IntAct/BioGRID) [PMID 32296183]; TNS2 (IntAct/BioGRID) [PMID 32296183]; TP53 (BioGRID) [PMID 24336083, 25755280]; TRAF1 (IntAct/BioGRID) [PMID 32296183]; TRAF2 (IntAct) [PMID 32296183]; TRIP6 (IntAct/BioGRID) [PMID 32296183]; TSC1 (IntAct/BioGRID) [PMID 32296183].
PATZ1 interacts with USP11 (BioGRID) [PMID 33567341]; WFS1 (IntAct) [PMID 32814053]; WWOX (IntAct/BioGRID) [PMID 32296183]; WWP2 (IntAct/BioGRID) [PMID 32296183]; YWHAE (IntAct) [PMID 36931259]; ZBTB24 (BioGRID) [PMID 33961781]; ZBTB32 (IntAct/BioGRID) [PMID 32296183]; ZIC1 (IntAct/BioGRID) [PMID 32296183]; ZIM2 (IntAct/BioGRID) [PMID 32296183]; ZNF169 (IntAct/BioGRID) [PMID 28514442]; ZNF460 (BioGRID) [PMID 33961781]; ZNF467 (BioGRID) [PMID 33961781]; ZNF48 (BioGRID) [PMID 33961781]; ZRANB1 (BioGRID) [PMID 35944360].